Organism: Homo sapiens
Source: GeneSigDB
Tissue: Embryonic Stem Cell
Study organism: Human
Platform: Illumina HumanWG 6 V3
Source paper: PMID 19658189, TableS8c1

Genes (61):
CORO2B, DYNLT1, PDLIM5, SPTBN5, ANK1, MYL7, MTSS1, DYNLL2, PALLD, CAPZA2, TNNT2, TPM2, ANK2, ACTN2, TLN2, NEBL, CGNL1, HAX1, RASIP1, MYRIP, STK38L, DYNC1I1, MYO1G, SPTB, SMTN,
GSN, MYL2, MYBPC3, ACTA2, ABLIM1, TNNT3, MYH7, SORBS1, FLNC, AFDN, MYL4, TNNI3, SPTA1, TNNI1, LSP1, TNNC1, AVIL, MYO18B, CLIC5, MYOT, TPM1, MYH11, DMTN, MYL3, FYB1,
SVIL, MYL9, CTNNA3, WAS, MYH7B, SPTBN1, ABRA, CDC42EP3, KLHL2, SORBS2, MYH6

Signature: EmbryonicStemCell_Xu09_63genes
Table S8c.cardiac-enriched genes involved in functional categories; this table refers to sarcomere genes
